Organism: Homo sapiens
Source: miEAA, NPInter mature

microRNAs (27):
- hsa-miR-105-3p
- hsa-miR-1264
- hsa-miR-144-3p
- hsa-miR-147a
- hsa-miR-154-3p
- hsa-miR-20a-3p
- hsa-miR-20b-3p
- hsa-miR-2114-3p
- hsa-miR-217-5p
- hsa-miR-3065-3p
- hsa-miR-3117-3p
- hsa-miR-3166
- hsa-miR-3169
- hsa-miR-370-3p
- hsa-miR-376a-3p
- hsa-miR-376b-3p
- hsa-miR-4280
- hsa-miR-4305
- hsa-miR-4328
- hsa-miR-452-3p
- hsa-miR-487a-3p
- hsa-miR-495-3p
- hsa-miR-499a-3p
- hsa-miR-624-3p
- hsa-miR-665
- hsa-miR-770-5p
- hsa-miR-888-3p

microRNA set: RAP1GDS1
